# VMRCRCW

Organism: Homo sapiens
Source: Harmonizome dataset CCLE Cell Line Gene CNV Profiles
Set type: cell line
Association: gene-cell line associations by copy number variation of gene across cell lines
Measurement: copy number variation by microarray

A immortal human kidney-derived cell line cell that has the characteristics: Human renal cell carcinoma cell line. TKG0447(Deposited from Tohoku Univ.). (Cell Line Ontology, CLO_0050893)

High copy number (923):
NOMO1 RPS3A MIR5009 NPIPA1 CDYL2 EPHA3 EPHA1-AS1 CPA6 TP53 ZEB2-AS1 PABPC1P2 PDXDC1 CTAGE15 ACVR2A ORC4 ZEB2 LYPD6 TCAF1 LOC154761 TCAF2 CTAGE6 FNDC3B TEX41 UPK3B CDK5R2
CHPF MIR3132 ASIC4 WNT6 WNT10A MIR4268 RND3 GMPPA SPEG DES MMADHC ABCB6 ARL5A SH2B3 LYPD6B MIR5702 PRKAG3 CYP27A1 SLC16A14 SP140 MET MIR3131 PTH2R LOC100129175 FEV
CRYBA2 MIR375 CFAP65 LINC00608 IHH MIR4776-1 MIR4776-2 DNPEP TMEM198 SLC4A3 ATG9A MIR4439 SERHL2 H3P6 NHEJ1 SLC23A3 QTMAN LINC01963 RETREG2 ZFAND2B CNPPD1 BARD1 NYAP2 KIF5C EPC2
CNOT9 LOC100130451 CACNB4 STAM2 RESP18 LOC646736 RHBDD1 TTLL4 RNF25 STK36 BCS1L ZNF142 PLCD4 KCNE4 USP40 SP110 CXCR1 SERHL MREG HGF IKZF2 AAMP GPBAR1 PNKD ARPC2
CATIP TMBIM1 STK16 DNAJB2 ANKZF1 TUBA4A TUBA4B GLB1L MIR153-1 PTPRN OBSL1 INHA STK11IP COL4A4 HJURP MSL3B UGT1A1 LOC100286922 SCG2 WDFY1 AP1S3 MRPL44 SERPINE2 FAM124B PDE6D
MIR1471 COPS7B NPPC PTMA TMEM169 MARCHF4 XRCC5 B3GNT7 ARMC9 MIR4777 SCARNA5 SCARNA6 ATG16L1 PECR SP100 CTDSP1 MIR26B SLC11A1 VIL1 USP37 PIKFYVE IDH1 IDH1-AS1 RIF1 TNFAIP6
MIR4773-2 MIR4773-1 PRPF40A NMI RBM43 DNER NEB MIR5703 CPS1-IT1 ARL4C IRS1 SAG DGKD TRIP12 CUL3 MAP2 CXCR2 UNC80 ABCA12 SMARCAL1 MYL1 FN1 RPE ACADL KANSL1L
LINC00607 SPP2 VWC2L-IT1 MFF PID1 CXCR2P1 RUFY4 LOC151475 CAB39 PSMD1 HTR2B C2orf72 LINC00471 NUCLEOLIN SNORD82 NMUR1 SNORD20 SNORA75 MIR5001 EIF4E2 LOC151484 GPR55 TNP1 CCNYL1 SPATA3-AS1
SPATA3 FZD5 MIR4775 PLEKHM3 SNORC IGFBP2 NEU2 RPL37A INPP5D NGEF IGFBP5 FBXO36 CRYGB CRYGD CRYGC CRYGA AGFG1 LOC100507443 LANCL1 SLC19A4P CCL20 ITM2C ARL6IP6 DNAJB3P CPS1
UGT1A3 TEX44 SPHKAP SGPP2 ATIC NDUFA10 VWC2L C1QTNF8 TPSB2 TPSAB1 BAIAP3 GNPTG TSR3 UBE2I TPSD1 LOC150935 TPSG1 MIR4269 SSTR5 SSTR5-AS1 EPHA4 CACNA1H COL4A3 RRP7A TIGD1
LMF1 SOX8 METTL21A CREB1 TNS1 LOC200726 SLC19A3 OR6B2 PRR21 OR6B3 MIR4786 OTOS COPS9 MIR3130-2 MIR3130-1 MDH1B FASTKD2 CPO ARHGAP15 DYTN FMNL2 UGT1A10 UGT1A9 UGT1A6 UGT1A7
UGT1A4 UGT1A5 FARSB CRAMP1 MIR548F2 UNKL ACSL3 ACKR3 UGT1A8 ECEL1 ALPI MIR149 PP14571 CHRND CHRNG PRSS56 MIR2467 MTERF4 MGC16025 PPP1R7 HNF4G TRPM8 MOGAT1 SNORA41 EEF1B2
SNORD51 CMKLR2 ZDBF2 ADAM23 MIR2355 GPC1 LOC200772 MIR4441 ANKMY1 DUSP28 CAPN10 RNPEPL1 GPR35 KLF7 METRN HAGHL ANTKMT CIAO3 CCDC78 PRR25 GNG13 MIR662 CHTF18 NDUFS1 INO80D
RPUSD1 MIR3177 JPT2 TMEM204 AQP12B UQCC4 DRC11 NR4A2 GBX2 SNED1 LOC100144595 EFHD1 STK25 ASB1 TWIST2 FLJ43879 SEPTIN2 RPRM ANO7 PASK HDLBP CYP20A1 ICOS FAM234A CD28
CTLA4 ARHGDIG RGS11 DAW1 CARF AGXT MAB21L4 IFT54 SNORA14B CCDC140 AQP12A FBXL16 PRSS27 OR2C1 MTRNR2L4 ZNF174 ZSCAN32 GCSHP3 MSLN NAA60 ZNF597 C16orf90 TOMM20 MPG IFT140
CCDC154 CLCN7 GPD2 RAB26 SNORD60 MIR3180-5 MIR4516 ASB18 KCNJ3 AGAP1 FARP2 LINC01107 MIR1225 PKD1 FZD7 RTP5 PDCD1 RBM44 LRRFIP1 SUMO1 RAPH1 ABI2 SH3BP4 ORC2 NIF3L1
PDIA2 NLRC3 DIRC3 MIR4440 COL6A3 NHLRC4 METTL26 MCRIP2 WFIKKN1 WDR90 WDR24 STUB1 RHOT2 RHBDL1 JMJD8 MARCHF7 CD302 PAX3 KCTD18 PTX4 PIGQ MIR3178 MIR5587 TBC1D24 NTN3
TEDC2 LINC00235 AMDHD2 MIR3176 CEMP1 ATP6V0C NME4 PGAP6 MEFV DECR2 LOC100134368 ZNF200 OR1F1 OR1F2P CAPN15 CCNF ABCA17P PRR35 AXIN1 KCNJ13 IFT38 ZNF263 LINC00921 TIGD7 ZNF75A
SPSB3 IGFALS NUBP2 HAGH MRPS34 NME3 EME2 TELO2 MAPK8IP3 MLST8 TYW1 TRAF7 CASKIN1 FIGN RAMP1 WDSUB1 RPS2 SNORA78 SNHG9 SNORA10 SNORA64 MLPH NHERF2 RPL3L NTHL1
MSRB1 GFER ZNF598 SYNGR3 NDUFB10 NPW TBL3 RNF151 NOXO1 HS3ST6 FAHD1 LINC00254 MEIOB HES6 LOC643387 PER2 TTC21B-AS1 TTC21B LOC100506124 SCN1A DNASE1L2 PGP ECI1 BRICD5 E4F1
THAP4 LOC151174 ILKAP RAB17 PRLH CASP8 FLACC1 SNORD70 CLK1 PPIL3 SLX4 COPS8 WDR12 DNASE1 LUC7L ESPNL NBEAL1 HDAC4 LOC728323 SGO2 ZSCAN10 ZNF205-AS1 ZNF213 ZNF205 SRRM2
ELOB SRRM2-AS1 UBE2F PRSS21 AOX1 NPIPB3 LOC100190986 FLYWCH2 PRSS30P ZG16B PRSS41 PRSS33 KREMEN2 FLYWCH1 MRPL28 TBR1 PSMD14 SLC4A10 RAB11FIP3 GIGYF2 PRSS22 SMG1P3 SLC7A5P2 SCLY UBE2F-SCLY
RAB40C ACVR1C ERMN MIR4785 KLHL30 SPATS2L ZKSCAN2 POLR3K LOC100507140 BZW1 AOX2P NRP2 BOK MIR4717 MIR3677 RNPS1 MIR940 ABCA3 TSC2 TMEM237 ALS2 SNORD11 SNORD11B STRADB TRAK2
CASP10 ALPG EXD3 GRB14 SCN3A GCG DPP4 BAZ2B DIS3L2 KIF1A CLDN6 CLDN9 HCFC1R1 TNFRSF12A MMP25 LOC100128770 THOC6 BICDL2 PKMYT1 PAQR4 GREP1 IL32 TANK CSRNP3 ACVR1
GCA IFIH1 FAP CYTIP GALNT5 LOC554206 AQP8 LCMT1-AS2 GALNT3 LCMT1 DIMT1 TANC1 LRRC70 SLC38A11 IRAK2 NOP58 ZNF385B MPP4 CDK15 SNRNP25 CFLAR-AS1 SNORA70F ECEL1P2 CFLAR NDUFB3
TRAP1 CREBBP MBD5 CHP2 ERN2 PLK1 UBFD1 DCTN5 NDUFAB1 PALB2 HYCC2 PLA2R1 SATB2-AS1 MAIP1 TYW5 NPRL3 C2orf69 FTCDNL1 PPWD1 ARHGAP17 CENPK MIR29A MIR29B1 KIF2A IPO11
RHBDF1 KCNH7 GALNT13 TPPP RGS7BP CATSPERT SMIM22 ROGDI LRP1B CCDC148-AS1 ADCY9 ATG4B DTYMK LYRM1 GLYR1 UBN1 RBBP6 MIR5688 DAPL1 CCDC148 ZP2 LDAF1 EARS2 GGA2 USP31
HS3ST2 KGD4 SATB2 MIR193B MIR365A SREK1 TNRC6A SLC5A11 B3GALT1 CRYM ABCA15P ANKS4B CACNG3 VASN CORO7 CORO7-PAM16 PAM16 SCNN1B SCN2A DNAAF8 SEPTIN12 ZNF500 SREK1IP1 ARHGEF5 C6orf118
NTAN1 PDE10A THUMPD1 UPP2 DNAH3 MIR4718 COG7 GTF3C1 PKP4 UBALD1 RNF180 HBA2 HBA1 HBQ1 HBM C16orf96 ITGB6 RBMS1 SCNN1G LOC100303749 IL21R-AS1 CENPH CCNB1 SLC30A5 IL4R
MRTFB PARN ZNF267 DNAJA3 ARMC5 COX6A2 ZNF843 TGFB1I1 SLC5A2 PIK3R1 ITGAD TRAPPC13 TRIM23 GLIS2 CAPZA2 SMIM15 RRN3 SHISAL2B HTR1A NUDT16L1 MGRN1 FAM117B ERCC4 ING5 DCUN1D3
ERCC8 SHISA9 CDIP1 NMRAL1 HMOX2 CCDC125 TAF9 RAD17 NAGPA-AS1 FLJ21408 IL21R CDK7 PGAP1 IGSF6 METTL9 AHSP YBX3P1 RUSF1 ITGAX ITGAM SGTB LOC100507501 TFAP4 NEU4 SRL
LOC652276 COBLL1 HS3ST4 CLEC18C BCKDK PYDC1 NAGPA KAT8 PRSS36 FUS PYCARD PRSS8 TRIM72 LOC81691 ADAMTS6 BFAR MIR3180-4 PLA2G10 KRABD5 ANKS3 CLUHP3 CWC27 ACSM3 CERS6 ERI2
PART1 GP2 UMOD LINC03122 FLJ42627 XYLT1 CDR2 CPPED1 EEF2KMT ALG1 C16orf89 GOLGA8T C2orf80 C2orf66 PDPK1 KDM8 PDILT NSMCE1 NLN CD180 CCDC150 LOC100130452 SCN7A MIR4774 SNX29P1
UQCRC2 PDZD9 VKORC1 ZNF668 ZNF646 PRSS53 ERBIN GSG1L MOSMO VWA3A SEC14L5 EEF2K XIRP2 MARS2 FASTKD1 KLHL41 BBS5 ELOVL7 ICA1L STK17B MARVELD2 GTF3C3 HSPD1 HSPE1 MOB4
HSPE1-MOB4 SF3B1 COQ10B ACSM1 LOC100862671 PRKCB STK39 ZSWIM6 BRCA1 CADM2-AS2 DNAH7 PHOSPHO2 CFAP210 PPIG PPL MIR484 EMP2 RFTN2 GPR139 CERS6-AS1 ABCC1 DEPDC1B GRIN2A STX4 XPO6
POU1F1 CHMP2B MIR4795 TENT2 HAPSTR1 MAF IL27 APOBR CLN3 NUPR1 SGF29 SULT1A2 SLC7A5P1 C16orf82 DHRS9 SLC39A10 QPRT SPN MIR762 BCL7C CTF1 FBXL19-AS1 MIR4519 TEKT5 ACSM2A
ACSM5 SPC25 BOLL NOSTRIN PLCL1 MARF1 ACSM2B CCNH MIR4280 HSD3B7 STX1B ORAI3 SETD1A RASA1 TMEM161B-DT TMEM161B NDUFAF2 TMEM186 CMYA5 IRX3 FBXL19 RRN3P2 NDE1

Low copy number (1501):
MCPH1, TMEM63C, EP400, LINC01599, VCPKMT, NEMF, ARF6, KLHDC2, LRR1, RPS29, POLE2, RPL36AL, MGAT2, DNAAF2, KLHDC1, PSEN1, NUMB, RIOX1, ACOT6, ZNF410, ENTPD5, PTGR2, PNMA1, DNAL1, ACOT4,
BBOF1, ALDH6A1, MIR4709, NPC2, ISCA2, FCF1, PROX2, AREL1, KIAA0586, RPS6KL1, YLPM1, DLST, L3HYPDH, GPR135, DACT1, DHRS7, TIMM9, TOMM20L, PSMA3, FOS, MIR4505, BMP4, MIR5580, PGF, LINC01220,
GPATCH2L, NEK9, ZC2HC1C, TMED10, EIF2B2, MLH3, ADAM20, ADAM20P1, JDP2, ACYP1, MED6, MAP3K9, CCDC175, JKAMP, SUSD6, LOC100289511, SRSF5, SLC10A1, ERH, CCDC177, SLC39A9, VTI1B, ARG2, RDH11, PIGH,
PLEKHD1, EXD2, SLIRP, SLIRP-OT1, NOXRED1, MIR1260A, NGB, ALKBH1, SPTLC2, SNW1, VIPAS39, AHSA1, CIPC, IRF2BPL, FERMT2, GNPNAT1, TEX21P, DIO2, DCAF5, ZFP36L1, CCDC198, NAA30, AP5M1, ACTR10, EXOC5,
EIF2S1, PLEK2, ATP6V1D, GPC6, SCP2D1, SCP2D1-AS1, ALDH9A1, LINC01588, L2HGDH, TMX1, LINC00640, FRMD6-AS1, RBM25, SIX1, SIX6, DEFB109A, C14orf39, SIX4, TRMT5, CDC50B, VRTN, SYNDIG1L, ABCD4, VSX2, MICOS10,
MICOS10-NBL1, PCNX4, TGFB3, ARID4A, CNIH1, CGRRF1, GMFB, CDKN3, ERG28, ADAM21, PSMA3-AS1, FLVCR2, CFL2, SPTSSA, EAPP, FAM66A, IGBP1P1, MBIP, PTCSC3, BRMS1L, PPP2R3C, INSM2, NFKBIA, PSMA6, HNRNPUL1,
CCDC97, GSTZ1, SGPP1, WDR89, POMT2, TMED8, SAMD15, MIR548Y, RDH12, LINC03033, SNORD127, GARIN2, ISM2, FAM177A1, SIRPB1, SNX6, COQ6, LRRC74A, VASH1, PTGDR, PTGER2, TXNDC16, ERO1A, CHURC1, GPX2,
RAB15, MIR4706, DDHD1, AKAP5, ZBTB25, FNTB, LOC100506321, CHURC1-FNTB, ZBTB1, HSPA2, PPP1R36, MTHFD1, LINC00520, TBPL2, WDHD1, SOCS4, DLGAP5, MAPK1IP1L, LGALS3, FBXO34, PPP2R5E, SEL1L, ADAM21P1, COX16, MIR4308,
KTN1, KTN1-AS1, SLC38A6, NKX2-8, NKX2-1, SFTA3, CACNA2D3, SOS2, ABHD12B, DMAC2L, CDKL1, DCAF4, FAM161B, ZFYVE1, PPM1A, MNAT1, LOC145474, MIR4707, RBM23, C14orf93, HAUS4, PRMT5, AJUBA, PSMB5, CDH24,
CEBPE, PSMB11, MMP14, BCL2L2, PPP1R3E, HOMEZ, PABPN1, BCL2L2-PABPN1, SLC7A7, MIR208A, MYH7, IFT43, MIR208B, SLC22A17, OXA1L, MRPL52, IL25, CMTM5, EFS, TTC9, MYH6, SYNJ2BP, NGDN, PCNX1, RALGAPA1,
PRORP, TMEM229B, RPL10L, ZFYVE26, GPHB5, RPGRIP1, RAB2B, TOX4, METTL3, SNORD8, SUPT16H, OR10G3, SNORD9, SALL2, OR5AU1, TMEM253, LINC00641, SEC23A, GEMIN2, PNN, PAX9, SLC25A21-AS1, SNORA79, ZDHHC22, DAD1,
NID2, ANGEL1, RTRAF, MIR4708, FUT8-AS1, G2E3, MAX, ESR2, GPR33, ARHGAP5-AS1, MIR624, LOC100506071, STRN3, TMEM260, RPL13AP3, SERTAD4BP, SRP54, SEL1L2, SCFD1, NDUFAF5, ESF1, TASP1, ATP8A2, SYNJ2BP-COX16, GCH1,
TRIM9, CLEC14A, SSTR1, COCH, ESRRB, AP1G2, ZFHX2, THTPA, JPH4, DHRS2, PLEKHG3, FAM90A10, FAM90A7, OTX2, BTBD3, DTD2, EGLN3, FOXA1, ISM1-AS1, ACIN1, PALS1, PYGL, MAP4K5, C14orf180, TMEM179,
IL17RD, SNORD56B, SLC7A8, REM2, FKBP3, SPTB, FANCM, DHRS4-AS1, DORIP1, ZNF219, RNASE7, RNASE8, ARHGEF40, HNRNPC, SLC39A2, TPPP2, NDRG2, PRPF39, MIA2, LOC100288846, TRAPPC6B, RNASE2, RD3L, TRMT61A, ATP5MJ,
CKB, BAG5, ZFYVE21, XRCC3, KLC1, COA8, EIF5, SNORA28, FSCB, MIR4503, PPP2R5C, LINC00239, ATG14, GTF2A1, LINC00605, TNFAIP2, ANKRD9, MIR4309, MIR4710, VESTAR, INF2, ADSS1, ZBTB42, AKT1, SIVA1,
MOK, ZNF839, CINP, KLHL28, GNG2, CCDC196, PSMC6, STYX, SAMD4A, HIF1A-AS2, CHGB, TRMT6, LOC643406, PTPN21, ZC3H14, SPATA7, LRRN4, CRLS1, CTSG, GZMH, GZMB, STON2, CMA1, DHRS4L1, MIR5586,
HEATR5A, AP4S1, PCNA, PCNA-AS1, TMEM230, SPAG11A, DEFB4A, ARMH4, DEFB4B, PIP4P1, APEX1, KLHL33, OSGEP, RNASE10, PNP, OR4K17, OR11H4, OR4N5, SNORD126, TTC5, RPPH1, CCNB1IP1, TEP1, RNASE12, OR11H6,
OR4K13, OR11G2, OR4K14, OR4K15, MIR4307, ISM1, GOLGA5, COX8C, LYSET, MOAP1, GON7, UBR7, CHGA, ITPK1-AS1, ATL1, RNASE3, PAPLN, TOGARAM1, MIS18BP1, HMGN3-AS1, HMGN3, BATF, CBLN3, NFATC4, BTBD7,
HECTD1, RIPK3, TDP1, CALM1, GALNT16, RHOJ, MIR103B2, MIR103A2, PANK2, PROKR2, METTL17, RNASE1, RNASE6, EDDM3B, EDDM3A, PPP1R13B-DT, TDRD9, MARK3, PPP1R13B, TECPR2, LINC01433, NRL, CPNE6, FITM1, DCAF11,
EMC9, PSME2, PSME1, ADRA1D, PCK2, MIR1247, DIO3, DIO3OS, KIF26A, ASPG, MIR203A, MIR203B, EXOC3L4, ABHD4, CEP170B, PLD4, AHNAK2, WDR20, HSP90AA1, CST2, CST4, CSTL1, CST13P, CST8, CST9,
NXT1, CST3, GPR137C, GPR68, FLRT2, PELI2, NKX2-2, LINC01551, FOXG1, NKX2-4, XRN2, SNAPC1, SYT16, BMP2, SHLD1, HAO1, MCM8, TMX4, GPCPD1, LINC01148, SNAP25, LAMP5, ANKEF1, MIR3192, POLR3F,
RBBP9, SEC23B, SMIM26, TC2N, CATSPERB, TTC8, OTOR, SNRPB2, SLC8A3, PPP4R3A, TSHR, NCOR1P1, MIR663A, MIR663AHG, FAM182B, LOC100134868, SLC23A2, PRNT, PRNP, PRND, RNASE9, OR6S1, RNASE11, SPEF1, CENPB,
GGTLC1, DIO2-AS1, BAZ1A, NDUFB1, CPSF2, ATXN3, C14orf119, SAV1, CRIP1, CRIP2, TEDC1, MTA1, GPR132, TEX22, CDCA4, BTBD6, PACS2, TMEM121, DLK1, SNORD113-1, MEG8, SNORD113-2, SNORD114-1, SNORD114-6, SNORD114-5,
SNORD114-4, MIR337, MIR136, MIR665, MIR493, MIR2392, MIR433, MIR432, MIR431, SNORD113-9, SNORD113-4, SNORD113-5, SNORD113-6, SNORD113-7, RTL1, MIR127, SNORD114-3, SNORD114-2, FRMD6-AS2, ADCY4, LTB4R, CIDEB, LTB4R2, RTN1, LRP10,
KHNYN, SDR39U1, NYNRIN, GFRA4, RNASE2CP, TGM6, ZNF343, SNORD119, SNRPB, MIR1292, NOP56, SNORD86, SNORD57, SNORA51, SNORD110, SNORD56, CPXM1, C20orf141, PCED1A, TMEM239, DDRGK1, SLC4A11, FASTKD5, UBOX5-AS1, UBOX5,
AVP, OXT, MRPS26, GNRH2, ZNF705B, GSKIP, ATG2B, PAPOLA, AK7, PSMC1, SYNE2, LINC00648, SYNE3, GLRX5, SCARNA13, SNHG10, TCL6, TCL1B, TCL1A, PPP4R4, SERPINA10, IFI27L2, IFI27, IFI27L1, SERPINA4,
SERPINA5, SERPINA13P, SERPINA12, DICER1, MIR3173, SERPINA9, SERPINA11, SERPINA1, CHD8, CCDC197, FAM181A, FAM181A-AS1, DDX24, OTUB2, MIR379, SNORD114-31, SNORD114-30, MIR411, SNORD114-14, MIR380, SNORD114-27, SNORD114-28, SNORD114-29, MIR299, SNORD114-8,
SNORD114-9, SNORD114-7, SNORD114-19, SNORD114-18, SNORD114-13, SNORD114-12, SNORD114-11, SNORD114-10, SNORD114-17, SNORD114-16, SNORD114-15, OR10G2, OR4E2, FBXO33, CARMIL3, RNF31, CHMP4A, NEDD8, NEDD8-MDP1, REC8, TM9SF1, IPO4, GMPR2, TSSK4, MDP1,
TINF2, IRF9, AMN, CLBA1, RCOR1, ADISSP, CST7, CST1, CST11, NAPB, GZF1, CD93, LINC00656, CST9L, PDYN, DGLUCY, SNORA11B, ARHGAP5, LINC00645, PAX1, ACSS1, THBD, SSTR4, LINC00658, HISLA,
MKKS, FKBP1A, SDCBP2-AS1, FKBP1A-SDCBP2, SDCBP2, DZANK1, LINC00851, NSFL1C, RAD21L1, KAT14, SIRPB2, SIRPD, ZNF133, PET117, LINC01432, SLC25A47, SLC25A29, MIR345, EML1, BEGAIN, LOC339593, LOC100289473, KIZ, LINC00261, LOC100270804,
LINC00652, NANP, VSX1, LOC284798, NINL, FLJ33581, ENTPD6, ZNF337, MIR1185-2, MIR376A2, MIR376A1, MIR1193, MIR376C, MIR376B, MIR494, MIR889, MIR539, MIR495, MIR300, MIR381, MIR654, MIR543, MIR1185-1, MIR487B, SERPINA3,
RNF24, LGMN, SIRPG, FAM110A, NAA20, TMEM74B, INSM1, NIN, MIPOL1, TCF15, SRXN1, LTBP2, UBL4A, MIR409, MIR485, MIR154, MIR134, MIR410, MIR668, MIR369, MIR541, MIR412, MIR496, MIR382, MIR323B,
MIR656, MIR655, MIR487A, MIR377, TRIP11, LINC01550, NUDT14, JAG2, BRF1, MIR770, MEG3, FAM182A, NOP9, ADAM33, LZTS3, ITPA, VPS16, HSPA12B, NRDE2, FOXN3-AS2, CDC25B, AP5S1, PRKD1, SERPINA6, MIR1197,
MIR323A, MIR758, MIR329-2, MIR329-1, SNORD114-20, SNORD114-22, SNORD114-23, SNORD114-21, SNORD114-26, SNORD114-24, SNORD114-25, SNORD115-6, OTX2-AS1, RABGGTA, TGM1, SMOX, MGME1, OVOL2, SNORD17, SNX5, CDC42BPB, APMAP, SIRPA, LOC284788, SMOC1,
JAG1, GPR65, SNPH, PSMF1, WARS1, HHIPL1, EVL, DEGS2, YY1, AGAP6, LINC00523, RNU6-78P, FERMT1, DHRS4, SLC35F4, ANG, RNASE4, LINC02914, GINS1, N4BP2L1, FLRT3, ZAR1L, SHISA2, SETD3, STARD13-AS,
CRNKL1, TPTE2P6, DAAM1, PARP2, MTMR6, LETM1, CPAP, HSPH1, RNF17, PABPC3, AMER2, NUP58, CSNK2A1, MICOS10P1, N4BP2L2-IT2, ACTN1, DENND2B, DHRS1, SLC24A4, ATRN, DNAAF9, TGM3, SIGLEC1, IDH3B, EBF4,
CCNA1, SERTM1, RFXAP, MAB21L1, EXOSC8, ALG5, LINC00642, SIPA1L1, FRMD6, GSC, GPR12, RNASE13, SNORD115-7, RFC3, PLEKHH1, POLR1D, TMEM117, BFSP1, DSTN, STK35, CDS2, C20orf202, SNAP25-AS1, WDR25, EML5,
RPS6KA5, MTIF3, RASL11A, SNORD102, SNORA27, RPL21, GTF3A, MEDAG, FOXA2, PYGB, ABHD12, RIN2, RNF6, LINC00423, SLC52A3, VRK1, MEG9, NOVA1, FOXN3-AS1, RALGAPA2, OR4L1, C1QTNF9, N4BP2L2, PCOTH, C1QTNF9B,
NRSN2, PRIMA1, LOC100130264, FUT8, TRIB3, RBCK1, PTPRA, DEFB125, RASGEF1A, KCNK13, CCDC169, SPATA13-AS1, USPL1, PAK5, C14orf132, DICER1-AS1, DEFB126, PLCB4, CST5, UNC79, GSX1, HMGB1, CYP46A1, PCSK2, BANF2,
RRBP1, TEX2, DEFB129, DEFB128, NSD2, DEFB132, ZCCHC3, C20orf96, USP12, TEX26-AS1, HIF1A, LINC00398, RASSF2, KL, CDK8, URAD, CDX2, MIR2276, TBC1D20, PDX1, PRKCH, SCRT2, LINC00327, SOX12, SLC46A3,
POMP, LRFN5, POSTN, TMC2, RXFP2, SOHLH2, SPART-AS1, CSNK1A1L, SPART, SUPT20H, LINC00547, MIPEP, DTD1, LINC00639, DYNC1H1, UFM1, DPF3, NHLRC3, MIR4305, SLX4IP, LINC00366, LINC00332, LINC00548, CCDC85C, CCNK,
MTUS2-AS1, ATP12A, CHRNA6, THAP1, MIR4469, PAN3-AS1, SPTLC3, KBTBD7, PROSER1, MIR320D1, KBTBD6, STOML3, KIF16B, LINC00297, DKK4, VDAC3, CEP128, LINC00426, LINC00544, UBL3, WASF3, CCDC169-SOHLH2, ADCK1, EFCAB11, RNU6-76P,
NEGR1-IT1, SNORD115-8, FBLN5, TTLL5, SACS, CFAP61, MIR621, MRPS31, KCNK10, MIDEAS, SGCZ, ANGPT4, OR7E37P, NAA16, RNF170, MTRF1, SUGT1P3, WBP4, SMIM19, PDS5B, LOC100130964, POLB, POTEA, ITPK1, LOC100129345,
DCT, SMIM2-IT1, SMAD9, BDKRB2, FNTA, HGSNAT, RSPO4, POMK, KAT6A, KCTD4, NUFIP1, LINC00330, TSC22D1-AS1, MIR5006, COG6, CHRNB3, GTF2F2, HOOK3, ELF1, ATP5F1EP2, VWA8-AS1, AKAP11, MICU2, NUBPL, PLPP5,
PRSS58, FAM216B, NRAD1, SNORA31, TPT1, TGDS, SLC25A30, COG3, SUGT1, HNRNPA1L2, ZDHHC20, SKA3, MRPL57, SAP18, TPT1-AS1, TUNAR, ASB2, STAR, LSM1, SLC24A3, BAG4, AP3M2, KATNAL1, TRAF3, PAN3,
BRCA2, SERP2, UTP14C, ALG11, MRPS31P5, TSC22D1, NEK3, DEFB127, NEK5, CCDC70, SLC25A15, DHRS12, LETM2, GPALPP1, MIR4703, DLEU7-AS1, DDHD2, EIF4EBP1, RNASEH2B-AS1, SGCG, SOX21, GPR180, ASH2L, GPC6-AS2, FOXO1,
MIR2681, ADRB3, SLC20A2, METTL21C, RAP2A, BIVM-ERCC5, ERCC5, MIR548AS, BASP1P1, TEX30, TNFSF11, IL17D, EEF1AKMT1, LACC1, RAI14, THSD1, GINS4, MIR759, CNMD, LIN52, PCDH8, BDKRB1, LINC00571, TM2D2, HTRA4,
GALC, DNAJC15, VPS36, CLMN, OXGR1, LINC00359, LRTM3, CKAP2, IPO5, SYNDIG1, ADAM32, AKAP6, MIR486-1, NKX6-3, SIAH3, DNAJC3, PLAT, GOT1L1, WDFY2, LINC00457, ZNF703, LOC728024, RNASEH2B, LINC00460, RGCC,
MIR4705, METTL21EP, IDO1, CBY2, TPTE2, TPP2, NSD3, CCDC122, BIVM, POGLUT2, XPO4, CTAGE10P, PLPBP, ERLIN2, MIR3613, KCNRG, TRIM13, SUCLA2, ADAM18, MIR16-1, SPRYD7, GOLGA7, NUDT15, MED4-AS1, MED4,
MLNR, GJB6, PLEKHA2, GJB2, PCCA-AS1, MBNL2, IKBKB, FAM124A, SERPINE3, MIR5693, LINC00563, LINC00421, RNU6-67P, OLFM4, LIG4, RUBCNL, ZC3H13, CPB2, CPB2-AS1, ATP7B, RAB11FIP1, BRF2, IRS2, TACC1, MYO16-AS1,
TCIM, ARGLU1-DT, LINC03042, ADAM2, FGF14-AS2, SLC10A2, MIR18A, MIR92A1, MIR17, MIR20A, MIR19A, MIR17HG, MIR19B1, VWA8, SCN9A, EBPL, ARL11, FLT3, ADGRA2, ING1, MIR4306, ERICH6B, ZMYM5, MIR4499, DLEU7,
MIR15A, ITM2B, B3GLCT, DCLK1, PHF11, SETDB2, TMTC4, CDADC1, LINC00424, STXBP6, EFNB2, ARGLU1, CCDC88C, PCDH17, MYCBP2-AS1, DZIP1, TRPC4, INTS6, ABHD13, NAXD, TPTE2P5, NDFIP2-AS1, GJA3, SFRP1, MAVS,
LINC00443, FGF14-IT1, SLITRK6, LINC00379, LINC00410, TNFSF13B, FKSG29, MIR623, KPNA3, ST13P4, ACOD1, DLEU2, UGGT2, DLEU1, SLITRK1, RNF113B, PRECSIT, ANKRD10, GPC5-AS1, ZIC5, ZIC2, RBM26, FBXL3, RBM26-AS1, POU4F1,
BTF3P11, KCNU1, SPRY2, KCNH5, SNORD115-5, SNORD115-9, SNORD115-12, LINC00433, SLITRK5, MIR4500, TMEM272, LCP1, CARS2, COL4A2-AS1, ZMYM2, FLT1, NDFIP2, LINC00351, UBAC2-AS1, MIR3665, TEX29, TEX26, MIR3170, RAD51B, CLN5,
RNU6-64P, SOX1, LINC00331, LINC00598, OBI1, SPATA13, KCTD12, MIR1297, TM9SF2, SNORD115-10, TUBGCP3, MPHOSPH8, RNU6-66P, SLC15A1, FGF9, PARP4, MIR622, FRY, MIR4500HG, RFPL4A, CRYL1, RNU6-52P, SLAIN1, GPR183, GPR18,
LINC00353, ESD, LHFPL6, IFT88, CYSLTR2, GPHN, LATS2, FNDC3A, LMO7DN, GPAT4, SCEL, SNORD109A, SNORD109B, SPACA7, LINC00446, MCF2L-AS1, LINC00343, LNX2, RNU6-69P, UCHL3, COMMD6, UBAC2, RCBTB1, PSPC1, MGAT5,
GGACT, ADAM9, F10, F7, MIR5007, RB1-DT, DIS3, LINC00462, ATP11AUN, HS6ST3, LINC00559, LINC00442, NBEA, STK24, MYCBP2, LINC00654, BORA, ITGBL1, PROZ, HTR2A, LAMP1, CUL4A, DOCK9, ADPRHL1, DIAPH3-AS2,
ANKRD26P3, MZT1, PCID2, ARHGEF35, SCAP, LINC00347, LINC00381, CTAGE11P, FREM2, KLF5, PIBF1, GSTA1, LRCH1, PCCA, MIR3169, PCDH20, CAB39L, GRTP1, UNC5D, PLCB1, DCUN1D2, LINC00552, MOXD1, ATXN8OS, SWINGN,
RNF122, TTI2, MAK16, TBC1D4, DUSP26, LINC00558, FARS2, DIAPH3-AS1, SLC7A1, GUCY1B2, GRK1, ATP4B, GAS6-DT, ARHGEF3, CDC16, LINC00550, UPF3A, GAS6-AS1, LINC00348, RAB20, TUBA3C, PCDH9-AS3, GAS6, PRR20A, PRR20B,
PRR20C, PRR20D, PRR20E, PCDH9-AS2, MAPK10, NRG1-IT3, OR7E156P, TMEM255B, DACH1, EDNRB, ELK2AP, PPP2CB, ARHGEF7, UBXN8, GSR, RBPMS-AS1, DGKH, SLC9D1, MIR3148, SARAF, CHAMP1, MBOAT4, LINC00589, TDRD3, FAM86B1,
TEX15
